Ghrh_th, Brain
Mus musculus, singleCellBase

Papers: Single-Nucleus RNA Sequencing of the Hypothalamic Arcuate Nucleus of C57BL/6J Mice After Prolonged Diet-Induced Obesity
Tissue: Brain

Markers, PMID 32507042 (3):
- Plcb4 (phospholipase C, beta 4)
- Prkar2b (protein kinase, cAMP dependent regulatory, type II beta)
- Adcy1 (adenylate cyclase 1)
